B Cell Lung Human
Homo sapiens, Enrichr library CellMarker 2024

Set type: marker genes of a cell type
Resource: http://bio-bigdata.hrbmu.edu.cn/CellMarker/

Genes (12):
CD19 CD79A CD79B FCRL2 JCHAIN MS4A1 MZB1 PNOC PTPRCAP SPIB TCL1A TNFRSF17
